Organism: Homo sapiens
Source: Enrichr library Jensen DISEASES
Set type: genes associated with a disease
Resource: http://diseases.jensenlab.org/

Genes (53):
AKR1B10 ANKK1 ATP9A CCAR1 CHRFAM7A CHRNA1 CHRNA10 CHRNA2 CHRNA3 CHRNA4 CHRNA5 CHRNA6 CHRNA7 CHRNA9 CHRNB1 CHRNB2 CHRNB4 CHRND CLEC19A CNR1 COMT CRHR1 CYP2A6 CYP2B6 DRD1
DRD2 DRD4 FRMD4A FTCD GABBR2 GABRA2 GABRA4 HTR3B HYKK IGBP1 LINC00299 LINC01029 LYPD6B METTL2B MTRF1 NRXN1 NRXN3 OPRM1 RP11-650L12 RRP1 SLC6A3 SLC6A4 TAS2R16 TAS2R38 TTC12
WASF1 WASF2 ZCCHC14

Gene set: Nicotine dependence
